Organism: Macaca mulatta
Source: Gene Ontology annotations
Aspect: cellular component
Evidence codes: IBA biological aspect of ancestor; IEA electronic annotation

Genes annotated directly (3):
- AP5M1 (adaptor related protein complex 5 subunit mu 1): part of, IEA; IBA
- AP5S1 (adaptor related protein complex 5 subunit sigma 1): part of, IBA; IEA
- AP5B1 (adaptor related protein complex 5 subunit beta 1): part of, IBA; IEA

Further genes annotated to more specific terms (41):
ARCN1, VPS11, STON2, SGIP1, AP3S2, EPS15, VPS33A, FCHO1, AP1B1, AP4S1, AP1M2, AP2M1, AP3D1, AP4B1, FCHO2, VPS39, AP5Z1, AP4M1, AP3B1, AP3B2, AP1S2, VPS41, SLC18A3, AP3S1, AP2B1,
AP1M1, AP1S3, AP4E1, AP2A2, AP1S1, AP2A1, CLBA1, VPS18, AP1G2, AP3M2, TBC1D5, AP1G1, AP2S1, GTF2A1L, AP3M1, AFTPH

GO term: AP-type membrane coat adaptor complex
Any of several heterotetrameric complexes that link clathrin (or another coat-forming molecule, as hypothesized for AP-3 and AP-4) to a membrane surface; they are found on coated pits and coated vesicles, and mediate sorting of cargo proteins into vesicles. Each AP complex contains two large (a beta and one of either an alpha, gamma, delta, or epsilon) subunits (110-130 kDa), a medium (mu) subunit (approximately 50 kDa), and a small (sigma) subunit (15-20 kDa).
Identifier: GO:0030119
Parent terms: is a membrane protein complex; part of membrane coat
Child terms with annotated genes: AP-3 adaptor complex (12); AP-4 adaptor complex (4); clathrin adaptor complex (29); AP-5 adaptor complex (1)
